Transcription factor: ILF2 (interleukin enhancer binding factor 2)
Species: Homo sapiens
Database: TFLink, small-scale evidence

Targets (3):
- IL2 (interleukin 2): inferred by curator [TRRUST]; PMID 29087512, 9065434
- ILF3 (interleukin enhancer binding factor 3): inferred by curator [TRRUST]; PMID 11739746, 29087512
- ACRV1 (acrosomal vesicle protein 1): inferred by curator [TRRUST]; PMID 17942973, 29087512
